L-685,458
Homo sapiens, Probes & Drugs

Targets (11):
- APH1A (aph-1A gamma-secretase subunit): biochemical pActivity 7.6; cellular pActivity 7.14
- APH1B (aph-1B gamma-secretase subunit): biochemical pActivity 7.6; cellular pActivity 7.14
- BACE1 (beta-secretase 1): biochemical pActivity 6.52
- BACE2 (beta-secretase 2): biochemical pActivity 6.52
- KMT2A (lysine methyltransferase 2A): biochemical pActivity 5.55
- MEN1 (menin 1): biochemical pActivity 5.55
- NCSTN (nicastrin): biochemical pActivity 7.6; cellular pActivity 7.14
- PSEN1 (presenilin 1): biochemical pActivity 7.6; cellular pActivity 7.14
- PSEN2 (presenilin 2): biochemical pActivity 7.6; cellular pActivity 7.14
- PSENEN (presenilin enhancer, gamma-secretase subunit): biochemical pActivity 6.52
- RORC (RAR related orphan receptor C): biochemical pActivity 5.15
